macroautophagy
Homo sapiens, miEAA, miRPathDB GO Biological process mature

microRNAs (33):
hsa-miR-103a-3p hsa-miR-106b-5p hsa-miR-107 hsa-miR-1184 hsa-miR-128-3p hsa-miR-130a-3p hsa-miR-130b-3p hsa-miR-133b hsa-miR-155-5p hsa-miR-15a-5p hsa-miR-15b-5p hsa-miR-16-5p hsa-miR-17-5p hsa-miR-18a-5p hsa-miR-195-5p hsa-miR-196b-5p hsa-miR-199a-5p hsa-miR-19a-3p hsa-miR-19b-3p hsa-miR-221-3p hsa-miR-30b-5p hsa-miR-3158-5p hsa-miR-331-3p hsa-miR-33a-5p hsa-miR-34a-5p
hsa-miR-424-5p hsa-miR-451a hsa-miR-4761-3p hsa-miR-488-5p hsa-miR-494-3p hsa-miR-497-5p hsa-miR-625-3p hsa-miR-877-5p
